endosome fission
Caenorhabditis elegans, Gene Ontology annotations

The process by which early and late endosomes undergo budding and fission reactions that separate regions destined for lysosomal degradation from carriers to be recycled to the plasma membrane.

Identifier: GO:0140285
Parent terms: is a organelle fission
Aspect: biological process
Evidence codes: IBA biological aspect of ancestor

Genes annotated directly (1):
- wshc-5 (WASH complex subunit strumpellin): involved in, IBA
